Organism: Mus musculus
Source: Gene Ontology annotations
Aspect: biological process
Evidence codes: IMP mutant phenotype; ISO sequence orthology

Genes annotated directly (4):
- Cmtm7 (CKLF-like MARVEL transmembrane domain containing 7): acts upstream of or within, IMP PMID:24080084
- Dpp4 (dipeptidylpeptidase 4): involved in, ISO
- Nfatc1 (nuclear factor of activated T cells, cytoplasmic, calcineurin dependent 1): acts upstream of or within, IMP PMID:14595020
- Plcl2 (phospholipase C-like 2): acts upstream of or within, IMP PMID:14517301

GO term: B-1a B cell differentiation
The process in which B cells acquire the specialized features of B-1a B cells. B-1a B cells are B-1 cells that express CD5 and arise from fetal liver precursors.
Identifier: GO:0002337
Synonyms: B-1a B lymphocyte differentiation; B-1a B-cell differentiation; B-1a B-lymphocyte differentiation
Parent terms: is a B-1 B cell differentiation
